# Hereditary combined deficiency of vitamin K-dependent clotting factors

Organism: Homo sapiens
Source: Orphanet rare diseases and associated genes

Combined vitamin K-dependent clotting factors deficiency (VKCFD) is a congenital bleeding disorder resulting from variably decreased levels of coagulation factors II, VII, IX and X, as well as natural anticoagulants protein C, protein S and protein Z.

Associated genes (2):
- GGCX (gamma-glutamyl carboxylase): disease-causing germline mutation(s), PMID:16720838
- VKORC1 (vitamin K epoxide reductase complex subunit 1): disease-causing germline mutation(s), PMID:14765194

Identifier: ORPHA:98434
Parent terms: is a Disorder of other vitamins and cofactors metabolism and transport; is a Congenital vitamin K-dependent coagulation factors deficiency
